# MBD3 (methyl-CpG binding domain protein 3)

Organism: Homo sapiens
Source: ChEA3 tissue library, heart
Content: genes co-expressed with the factor in samples of this tissue

Co-expressed genes (300):
TSSC4, SSNA1, MCRIP1, ANTKMT, LRP3, FAM89B, RABEP2, ABHD17A, SCAND1, MAP2K2, ZNF787, DGCR6L, PHETA1, RPS19BP1, FBXL15, CDC34, SGTA, SELENOO, INTS15, UCK1, DYNC2I2, FAM3A, PPP1R37, FASTK, ZNF358,
METTL26, PWWP2B, PAXX, MRPL28, ATG4D, PIN1, STX10, OXLD1, ABHD8, ZFTRAF1, VPS28, AIP, MZT2B, GIT1, SLC39A3, TRABD, EGLN2, TP53I13, RBM42, ZNF768, GTPBP6, NR2F6, TRIR, HSPBP1, CHMP1A,
ISOC2, SIVA1, LRRC14, DOHH, SPSB3, CLPP, LAGE3, HRAS, VPS4A, AURKAIP1, IRF2BP1, COMTD1, NOSIP, SLC66A2, CTBP1, REXO1, MAF1, ARRDC1, DUS1L, CIAO2B, NELFB, SHARPIN, GPSM1, TPRN, FKBP8,
WDR83OS, PPP1CA, ZNF219, REX1BD, CIAO3, LAMTOR1, SIRT6, ADCK5, SF3B5, CD320, CTDSP1, SDHAF1, TNIP2, C8orf82, ZNHIT1, PTDSS2, ZNF524, PTPA, BORCS6, BAP1, NME3, BAD, ECI1, MRPL43, THAP4,
MRPS34, CHLSN, MPG, RNASEH2C, TMEM129, TESK1, FIZ1, GLI4, MCAT, TIGD5, SSBP4, MRPS26, GUK1, RHOD, RPP25L, CDIPT, UBALD1, TPRA1, MPND, URM1, SAC3D1, MIGA2, SAMD1, CCDC106, GADD45GIP1,
DRAP1, INTS11, HSF1, SMG5, PREB, HEXD, C19orf53, CCM2, CDK2AP2, DNAJB2, IFRD2, THAP11, NT5C, NFKBIL1, NUDT16L1, NDUFA11, MRPL12, BBLN, SCRIB, AGAP3, POLD2, USF2, MCRIP2, PEX16, ZNF511,
MIB2, TUSC2, FBRSL1, RPUSD1, TPGS1, PIGQ, FLOT1, SIGIRR, FBXW5, DDX49, PHF1, GPR137, ARF5, SLX9, HS6ST1, BTBD6, FKBP2, HIGD2A, HSPB1, PMPCA, CTU2, RAB40C, EIF3G, PCBP4, HSD17B10,
FAAP100, TMED1, CENPB, MRPS24, GPX1, TIMM17B, AL513523.1, AL513523.2, ERCC1, TELO2, SH2B1, ATP5F1D, PLEKHH3, CUEDC2, TUBB4B, ADORA2A, AUP1, SLC2A4RG, ST6GALNAC4, ERI3, APBB1, PAM16, TMEM203, PEF1, CCDC85B,
EFNB1, RFNG, PDXP, MZT2A, INAFM1, ATAD3A, BRF1, BCAR1, ADAT3, LSM10, TBCB, C16orf86, ZNF865, ENKD1, PRR14, DPP7, REPIN1, PUF60, MCRS1, ZBTB48, ACAP3, LRFN4, PRX, ZNF579, FPGS,
MRPS12, COPE, ZFAND2B, SSU72, CDK9, NDUFB11, MRPL38, ATP6V0B, NR1H2, RGL2, PRADC1, ZBTB42, WRAP73, PTGES2, CLTB, ZMAT5, GNA11, RPS6KA4, POLR2J, GPS1, CD2BP2, MTCH1, TRMT61A, MED25, MUS81,
ADRM1, DNPH1, PSMC3, SCAF1, TADA3, SZRD1, GNB2, FO538757.1, BANF1, SLC33A2, SERTAD3, RHBDD3, R3HDM4, ENDOG, MRPS18A, R3HCC1, MRPL23, STRN4, MIIP, YJU2B, PFDN6, SRF, CDKN2D, TBC1D10B, TST,
ZC3H3, EVI5L, FLYWCH2, CHMP7, PACS2, EXOC3L1, ANKRD54, BAK1, ENTPD6, DCXR, ACTR1B, ZNF444, TAF6L, RPL35, SART1, MAP1LC3A, C1orf159, RFXANK, CCND3, ZER1, POLG, BRMS1, UBL7, NAA10, MIER2
